# mucopolysaccharidosis III

Organism: Homo sapiens
Source: DISEASES (Jensen lab), knowledge channel; confidence from 1 to 5

A mucopolysaccharidosis characterized by a deficiency of the lysosomal enzyme resulting in incomplete breakdown of the heparan sulfate sugar chain.

Genes annotated directly: confidence 5, MedlinePlus (4):
- GNS (glucosamine (N-acetyl)-6-sulfatase)
- HGSNAT (heparan-alpha-glucosaminide N-acetyltransferase)
- NAGLU (N-acetyl-alpha-glucosaminidase)
- SGSH (N-sulfoglucosamine sulfohydrolase)

Identifier: DOID:12801
Synonyms: acetyl CoA:alpha glucosaminide N-acetyltransferase deficiency; heparan sulfate sulfatase deficiency; Mucopolysaccharidosis 3; mucopolysaccharidosis, MPS-III; N-acetyl-alpha-D-glucosaminidase deficiencies; N Acetyl alpha D Glucosaminidase Deficiency
Parent terms: is a mucopolysaccharidosis
